# embryonic foregut morphogenesis

Organism: Mus musculus
Source: Gene Ontology annotations
Aspect: biological process
Evidence codes: IGI genetic interaction; IMP mutant phenotype

The process in which the anatomical structures of the foregut are generated and organized, during the embryonic phase.

Genes annotated directly (11):
- Acvr2b (activin receptor IIB): acts upstream of or within, IMP PMID:10921901
- Ctnnb1 (catenin beta 1): acts upstream of or within, IMP (results in morphogenesis of foregut) PMID:18692041
- Epb41l5 (erythrocyte membrane protein band 4.1 like 5): acts upstream of or within, IMP PMID:18794329
- Foxf1 (forkhead box F1): acts upstream of or within, IMP PMID:11493558
- Foxp4 (forkhead box P4): acts upstream of or within, IMP PMID:15361625
- Gata4 (GATA binding protein 4): acts upstream of or within, IMP PMID:9136932; IMP PMID:9136933
- Nckap1 (NCK-associated protein 1): acts upstream of or within, IMP PMID:16831833
- Shh (sonic hedgehog signaling molecule): acts upstream of or within, IMP PMID:9731532
- Smad2 (SMAD family member 2): acts upstream of or within, IGI with Smad3 PMID:15183723
- Smad3 (SMAD family member 3): acts upstream of or within, IGI with Smad2 PMID:15183723
- Sox17 (SRY (sex determining region Y)-box 17): acts upstream of or within, IMP PMID:18462699; IMP PMID:19619492 | involved in, IMP PMID:21305474

Identifier: GO:0048617
Parent terms: is a embryonic morphogenesis; part of foregut morphogenesis
